Organism: Homo sapiens
Source: Harmonizome dataset COMPARTMENTS Text-mining Protein Localization Evidence Scores
Set type: cellular component
Association: protein-cellular component associations from automated text-mining of biomedical literature
Measurement: association by text-mining

Genes (31):
- AFG3L2 (AFG3 like matrix AAA peptidase subunit 2)
- SPG7 (SPG7 matrix AAA peptidase subunit, paraplegin)
- PARL (presenilin associated rhomboid like)
- OMA1 (OMA1 zinc metallopeptidase)
- NDUFAF3 (NADH:ubiquinone oxidoreductase complex assembly factor 3)
- NDUFAF4 (NADH:ubiquinone oxidoreductase complex assembly factor 4)
- NDUFAF6 (NADH:ubiquinone oxidoreductase complex assembly factor 6)
- NDUFAF5 (NADH:ubiquinone oxidoreductase complex assembly factor 5)
- YME1L1 (YME1 like 1 ATPase)
- NDUFAF2 (NADH:ubiquinone oxidoreductase complex assembly factor 2)
- STOML2 (stomatin like 2)
- RHBDL1 (rhomboid like 1)
- NDUFA9 (NADH:ubiquinone oxidoreductase subunit A9)
- COX10 (cytochrome c oxidase assembly factor heme A:farnesyltransferase COX10)
- NDUFS2 (NADH:ubiquinone oxidoreductase core subunit S2)
- OPA1 (OPA1 mitochondrial dynamin like GTPase)
- IMMT (inner membrane mitochondrial protein)
- NDUFS3 (NADH:ubiquinone oxidoreductase core subunit S3)
- ABCB6 (ATP binding cassette subfamily B member 6 (LAN blood group))
- CD74 (CD74 molecule)
- STOM (stomatin)
- SELENOS (selenoprotein S)
- LAP3 (leucine aminopeptidase 3)
- TIMM23 (translocase of inner mitochondrial membrane 23)
- HTRA2 (HtrA serine peptidase 2)
- ATP5PO (ATP synthase peripheral stalk subunit OSCP)
- PHB1 (prohibitin 1)
- TNS1 (tensin 1)
- THBD (thrombomodulin)
- PDYN (prodynorphin)
- HSPA4 (heat shock protein family A (Hsp70) member 4)

Gene list: intrinsic component of mitochondrial inner membrane
The component of the mitochondrial inner membrane consisting of the gene products that have some covalently attached part (e.g. peptide sequence or GPI anchor) which spans or is embedded in one or both leaflets of the membrane. (Gene Ontology, GO_0031304)
